# Lymphoid-primed Multipotent Progenitor cell:Umbilical Cord Blood

Organism: Homo sapiens
Source: Enrichr library CellMarker Augmented 2021
Set type: marker genes of a cell type
Resource: http://biocc.hrbmu.edu.cn/CellMarker/

Genes (75):
ADAM19, ALOX15B, ANKRD44, ARFGAP1, ASPRV1, B3GAT2, CACNB4, CAPSL, CD34, CD47, CDK9, CLIP3, COBL, COL6A3, CRAT, CYTIP, DENND11, DPYSL3, EBF1, EDC4, ETS1, FCRL3, FGD6, GAS7, GRAMD1B,
GRB2, HERC4, KCTD9, KLHL6, KLKB1, LAT2, LCAT, LDB2, LRTM3, LY6G5C, MIMS2, MMP28, MTUS1, MYO1G, NKAIN2, NPL, OAS2, OXR1, PADI4, PDE1A, PLAGL2, PLCXD2, PPP2R3B, PRAME, PROB1,
PROM1, PROX2, PSPN, PTGDR2, QPRT, RNF103, RNF213, RNPEPL1, RPGRIP1L, S100A8, SLC22A17, SNX10, SSC4D, ST3GAL5, STK32B, STXBP5L, TARBP1, TREML1, TRPM2, USP2, VPS54, ZFP36L2, ZKSCAN8, ZNF367, ZSWIM1
